Organism: Danio rerio
Source: Alliance of Genome Resources disease annotations
Evidence codes: IEA electronic annotation

Associated genes (1):
- apc2 (APC regulator of WNT signaling pathway 2): implicated via orthology, IEA based on APC2 (Hsa)

Disease: autosomal recessive intellectual developmental disorder 74
An autosomal recessive intellectual developmental disorder that is characterized by intellectual impairment, macrocephaly, and dysmorphic features and that has material basis in homozygous mutation in the APC2 gene on chromosome 19p13.3 Epilepsy with eyelid myoclonus has also been reported.
Identifier: DOID:0081218
Synonyms: MRT74; SOTOS3; Sotos syndrome 3
Parent terms: is a autosomal recessive intellectual developmental disorder
